Organism: Danio rerio
Source: Gene Ontology annotations
Aspect: biological process
Evidence codes: IBA biological aspect of ancestor; IEA electronic annotation

Genes annotated directly (2):
- nup88 (nucleoporin 88): involved in, IEA; IBA
- sdad1 (SDA1 domain containing 1): involved in, IEA; IBA

Genes annotated directly: involved in, IBA (5):
- npm1a (nucleophosmin 1a)
- xpo1a (exportin 1 (CRM1 homolog, yeast) a)
- ran (RAN, member RAS oncogene family)
- nmd3 (NMD3 ribosome export adaptor)
- npm1b (nucleophosmin 1b)

GO term: ribosomal large subunit export from nucleus
The directed movement of a ribosomal large subunit from the nucleus into the cytoplasm.
Identifier: GO:0000055
Synonyms: ribosomal large subunit export from cell nucleus; ribosomal large subunit export out of nucleus; ribosomal large subunit transport from nucleus to cytoplasm; ribosomal large subunit-nucleus export
Parent terms: is a ribosomal subunit export from nucleus
